chemorepulsion of axon
Sus scrofa, Gene Ontology annotations

The process in which a neuron growth cone is directed to a specific target site in response to a repulsive chemical cue.

Identifier: GO:0061643
Parent terms: is a negative chemotaxis; part of axon guidance; part of cellular response to chemical stimulus
Child terms with annotated genes: chemorepulsion of dopaminergic neuron axon (1)
Aspect: biological process
Evidence codes: ISS sequence or structural similarity

Genes annotated directly (1):
- NTN1 (netrin 1): involved in, ISS

Further genes annotated to more specific terms (1):
- WNT5A (Wnt family member 5A)
